# stap2

Organism: Homo sapiens
Source: Harmonizome dataset GeneRIF Biological Term Annotations
Set type: biological term
Association: gene-biological term associations from literature-supported statements describing functions of genes
Measurement: association by literature curation

signal transducing adaptor family member 2. This gene encodes the substrate of breast tumor kinase, an Src-type non-receptor tyrosine kinase. The encoded protein possesses domains and several tyrosine phosphorylation sites characteristic of adaptor proteins that mediate the interactions linking proteins involved in signal transduction pathways. Alternative splicing results in multiple transcript variants. [provided by RefSeq, Jul 2008] (NCBI Entrez Gene Database, 55620)

Genes (8):
ABL1, BCR, CBL, NFKB1, PTK2, PTK6, STAP2, STAT3
